GO term: box H/ACA snoRNP complex
Species: Gallus gallus
Database: Gene Ontology annotations
Description: A box H/ACA small nucleolar ribonucleoprotein complex located in the nucleolus that catalyzes pseudouridylation of ribosomal RNA residues. The complex is composed of four different core proteins that assemble onto a H/ACA guide RNA scaffold that identifies specific uridines in rRNA for modification during ribosome synthesis.
Identifier: GO:0031429
Synonyms: box H/ACA small nucleolar ribonucleoprotein complex; box H/ACA snoRNP pseudouridylase complex
Parent terms: is a box H/ACA RNP complex; is a nuclear protein-containing complex; is a catalytic complex; part of nucleolus
Aspect: cellular component
Evidence codes: IBA biological aspect of ancestor; IEA electronic annotation

Genes annotated directly (3):
- NHP2 (NHP2 ribonucleoprotein): part of, IEA
- A0A8V0Y1R2: part of, IEA
- DKC1 (dyskerin pseudouridine synthase 1): part of, IBA; IEA
